# TG(18:3(6Z,9Z,12Z)/16:1(9Z)/22:5(7Z,10Z,13Z,16Z,19Z))

Organism: Homo sapiens
Source: Harmonizome dataset HMDB Metabolites of Enzymes
Set type: metabolite
Association: protein-metabolite associations by manual literature curation
Measurement: association by literature curation

Genes (34):
APOA1 APOA4 APOA5 APOB APOC3 APOE CD36 CEL CES1 CETP CPT1A CPT1B CPT2 DGAT1 DGAT2 LIPA LIPC LIPE LIPF LIPG LPL MGLL MOGAT1 MOGAT2 MOGAT3
MTTP P4HB PLB1 PNLIP PNLIPRP1 PNLIPRP2 PNPLA3 PNPLA4 SLC27A1

Link: http://www.hmdb.ca/metabolites/HMDB52968
